GO term: leading strand elongation
Species: Caenorhabditis elegans
Database: Gene Ontology annotations
Description: The process in which an existing DNA strand is extended continuously in a 5' to 3' direction by activities including the addition of nucleotides to the 3' end of the strand, complementary to an existing template, as part of DNA replication. Leading strand elongation proceeds in the same direction as the replication fork.
Identifier: GO:0006272
Parent terms: is a DNA strand elongation involved in DNA replication
Aspect: biological process
Evidence codes: IBA biological aspect of ancestor

Genes annotated directly (3):
- pcn-1 (Proliferating cell nuclear antigen): involved in, IBA
- pole-1 (DNA polymerase epsilon catalytic subunit): involved in, IBA
- pole-3 (DNA polymerase epsilon subunit 3): involved in, IBA
